Relations of Homo sapiens SAFB in MSigDB transcription factor motif sets, through Pathway Commons

SAFB has its expression controlled by ETS2; NRF1; SF1; SP1; YY1; ZIC3.